Organism: Homo sapiens
Source: Rat Genome Database disease ontology annotations
Evidence codes: IAGP association of genotype and phenotype

Genes annotated directly (1):
- TUBB2A (tubulin beta 2A class IIa): IAGP from ClinVar; IAGP from OMIM; IAGP from ClinVar PMID:25326637; 2 more

Disease: complex cortical dysplasia with other brain malformations 5
A complex cortical dysplasia with other brain malformations that has material basis in autosomal dominant inheritance of heterozygous mutation in the tubulin beta 2A class IIa (TUBB2A) gene on chromosome 6p25.
Identifier: DOID:0090135
Synonyms: CDCBM5
Parent terms: is a autosomal dominant disease; is a complex cortical dysplasia with other brain malformations
